DFNB1
Homo sapiens, Enrichr library Rare Diseases GeneRIF ARCHS4 Predictions

Set type: genes associated with a disease
Resource: https://www.ncbi.nlm.nih.gov/gene/about-generif

Genes (200):
KRT6B, GRHL1, DSC1, WTIP, SACK1F, CTC-518B2.8, TGM1, PLA2G2F, SERPINB5, LY6D, KRT10, TMEM40, SLC5A5, CASP14, ALOX12B, IL36G, SPRR2B, RP11-153M7.3, TMPRSS11D, CERS3, KLK10, AC156455.2, IVL, PLA2G4D, KRT5,
COL17A1, GNRHR2, KRT16, DSP, KLK7, GJB5, PERP, TRIM41, CRYBG2, MCF2L2, KRT17, HNRNPA1P54, S100A7, PGLYRP3, TNS4, RCE1, HES2, SEC14L6, GJB2, GJB6, WFIKKN1, FOXN1, KLC3, DSG1, KRT6C,
WFDC12, COX20, SERPINB12, NTN3, FBXO27, DSC3, S100A7A, PGLYRP4, CALML3, RP11-307A17.2, GSDMC, ACTL11P, SOX15, SPINK5, GSDMA, DUOXA1, SACK1C, PCDHB1, KPLCE, LY6G6C, PKP1, LYPD5, CA5A, ZBTB8B, SAG,
SBSN, GJB4, PNLIPRP3, NIPAL1, ASPRV1, TUBB8P4, HTN1, DMKN, KLK13, ANXA8L1, CWH43, SEC14L2, FAT2, SLC27A5, KRT14, LRMDA, SPRR1B, SPATA6L, FGFBP1, RGS12, DSC2, SULT2B1, ADGRF4, LYPD3, ZNF750,
KRT6A, SPRR2G, TGM3, WFDC5, GRHL3, CALML5, ACSM2B, MICAL2, OR6L2P, ACP4, SLC27A1, LGALS7B, IL36RN, A1BG, LCE2C, SPRR2E, NECTIN1, CIMAP1A, PLA2G4B, CCDC27, LCE3D, KPRP, IRF6, ABCA12, TRIM73,
ACOT11, PLIN5, ALOXE3, KPNA7, E4F1, CDSN, CLCA2, DEFB4A, AJM1, SPATA17, SDC1, LCE2D, SFN, LPIN3, PI3, SERPINB4, SERPINB13, TIGD5, DEFB4B, DUOX1, NANOS1, RP11-69H7.2, TRIM29, CNFN, GSTO2,
ACSM2A, PRSS27, ACCSL, LGALS7, PLCH2, SPRR2A, RHCG, IFFO1, TP63, PLA2G4C, TPRXL, SPRR2D, BEST1, PDZD7, A2ML1, PPL, CAPNS2, SPRR1A, RP11-10O17.1, CTD-2521M24.4, PLA2G4E, CBFA2T2, ATP1A4, PTHLH, IL20RB,
LCE1F, NCCRP1, PEX39, DSG3, CDH3, SLC9A4, GPR87, IFFO2, CIMAP1B, CARD14, KRT1, SPRR2F, KRTDAP, ZNF446, LCE2A, GGCX, LCE6A, KLK5, BNIPL, ANXA8, LORICRIN, UPB1, LCE2B, RP1-20N18.10, LAD1
